Organism: Homo sapiens
Source: Gene Ontology annotations
Aspect: biological process
Evidence codes: IEA electronic annotation

Genes annotated directly (1):
- P2RY12 (purinergic receptor P2Y12): involved in, IEA

Further genes annotated to more specific terms (250):
PROX2, HPCA, PER2, PITX3, CRYBB1, WNT6, DTNBP1, WNT7B, ABCB5, HIPK1, HES5, FZD4, ANGPTL7, MEIS3, NKD1, SALL2, XRN2, KDM2B, DSCAM, PLAAT3, SH3PXD2B, INHBA, HSF4, OSR2, PMEL,
TULP1, SOX8, PDGFRA, RAB3GAP1, CALB1, SGCA, LCTL, TFAP2B, PROM1, SMG9, SDK2, GDF3, RD3, C12orf57, SGCG, CNGA3, CLDN19, SLC6A3, SMARCD3, ZNF513, TSKU, USP45, SLC17A7, CRB2, MED1,
EFEMP1, MAF, PTPRM, PROX1, MEIS3P1, CRYAA, MTNR1B, CRYGA, TYRP1, MEIS1, ITGAM, CACNA1C, WNT2B, PBX2, BFSP1, SNTA1, CPAMD8, HDAC1, WNT16, ALDH1A3, WNT2, C1QA, RORB, FLT1, CHD7,
FOXN4, OPN5, SGCD, RBP4, TTLL5, LHX1, SOX11, PLAAT1, PRSS56, PXDN, CRYGN, DLL1, COL5A2, RPGR, MEIS2, TGFB2, PDGFRB, SLC1A1, SAXO6, DMD, ATF4, SCAPER, BBS4, ZDHHC16, CRYBA2,
FOXC1, SOX4, WNT7A, PAX2, STRA6, MYOM1, SOX12, WT1, ATP2B4, C3, WNT9B, SLC17A8, SOX9, GPM6A, STAU2, PBX3, AGTPBP1, NRL, PHACTR4, PBX4, KDM5B, SLC17A6, FBN1, RP1L1, ATP8A2,
NEUROD4, CRYBB3, THY1, PDE6B, ADAMTS18, VEGFA, MFAP2, FZD5, UNC45B, CHRDL1, CRB1, ACTL6A, COL4A1, RP1, OPN4, CEP290, CRYGD, ACVRL1, SLC39A5, PBX1, STAT3, MEIS3P2, CRYBB2, OLFM3, DCX,
SNTB1, POU4F2, WNT5B, SIX3, SAMD11, MYH15, COL5A1, TH, MYO7A, CRYGB, RARG, PPP2R3A, NIPBL, TSPAN12, TDRD7, PAX4, NES, DRD2, CYP1A1, FOXL2, PTF1A, DTNB, BMP6, SAMD7, TMOD1,
HDAC2, NEUROD1, SMARCA4, PITX2, LRP5, SMOC1, NF2, BMPR1B, MAB21L2, CRYGC, RS1, IFT122, TBX2, MFSD2A, PAX6, MYOM2, CLDN3, HIPK2, SSPN, SGCB, SHROOM2, FOXE3, LENEP, WNT9A, SOX2,
MAB21L1, BSG, MFAP5, ZHX2, ATOH7, NPHP1, TWIST1, BMPR2, FGF9, PSEN1, TOPORS, RAB18, CASP2, DZANK1, RDH13, CYP1B1, CRYGS, NF1, CRYBA4, ACVR2B, SKI, TFAP2A, FBN2, EFNA5, FOS,
ABI2, CRYBG3, CRYBA1, SIX6, BLOC1S3, TBC1D32, NHS, SCO2, PRICKLE1, TENM3, FREM2, KRT12, NRP1, FOXF2, PDE6A, WNT5A, EPHA2, RPE65, DAG1, ATF6, SDK1, SERPINF1, MEGF11, BMP7, SIPA1L3

GO term: visual system development
The process whose specific outcome is the progression of the visual system over time, from its formation to the mature structure, including the eye, parts of the central nervous system (CNS) involved in processing of visual inputs, and connecting nerve pathways.
Identifier: GO:0150063
Parent terms: is a sensory system development
Child terms with annotated genes: eye development (247); vertebrate eye-specific patterning (3)
